Transcription factor: ZNF629 (zinc finger protein 629)
Species: Homo sapiens
Database: ChEA3, GTEx co-expression library
Content: the 300 genes whose expression follows the factor's most closely across GTEx samples

Co-expressed genes (300):
ZNF584, ZNF287, TRMT61B, FASTKD2, AFG3L2, DNAJC11, RNASEH1, DDX1, CS, NUBPL, UBE3C, DLST, NDUFS1, HCCS, DLD, TSTD2, DNAJC24, POLR2B, DLAT, MRPL15, ZNF778, MTX3, IDH3A, RPP14, BZW2,
MBTPS2, MAVS, RRP15, MUL1, MRS2, KPNA6, DHX29, TRMT10C, KRABD2, SLC25A3, COA7, OPA3, DDX19A, NNT, MRPS16, MRPS30, OGDH, CRPPA, ZNF843, PRKAG1, PTCD2, VWA8, C5orf22, UQCRC2, POLR1A,
APOOL, ZNF41, GFM1, OPA1, PDHB, MFN2, RPUSD2, IMMT, BECN1, TSR1, MRPS22, MRPL46, ALG11, CHCHD3, PDHX, UQCRFS1, CUL4A, SLC25A12, PPP5C, ZNF134, PSMD7, RGP1, TIMM22, ICE1, PDK2,
ACO2, ABRAXAS2, MDH2, EIF3A, RDH14, ATP2A2, PPP2R3A, ZNF106, NDUFAF5, KRR1, LRRC47, BCL2L13, RTN4IP1, COQ6, LRP12, ZCCHC4, MRPL58, ABCF2, MRPS23, KLHL27, GLYR1, UTP15, UBE3A, MYOM3, MRPS27,
TIMM17A, CSNK2A1, NOP9, GPD1L, SUCLA2, GRSF1, MRPS18B, AP4E1, CUL5, HADHB, RAD1, MRPS17, IARS2, SRL, L2HGDH, MRPS9, NARS1, TRIM32, NIPSNAP2, NUP133, SDHA, UBXN2A, GYS1, RIOK2, NFIC,
GFM2, PDHA1, FH, GTF3C4, STOML2, PDE4DIP, SMYD1, OGFOD1, SLC25A46, VDAC1, E2F6, VDAC2, MAP4K3, NHLRC2, GLUD1P3, CCDC47, PSMD1, NOMO2, HADHA, PAXX, TACC2, LINC00863, NDUFA9, MRPS35, MYOM1,
FASTKD5, LRPPRC, ALKBH8, CKMT2, WBP4, KIAA1143, AIMP2, MED1, CCDC43, MAPDA, NDUFS2, LCMT2, GOT2, TIMM21, SATL1, KBTBD4, IPO7, PSMC2, COX10, METTL2A, NFE2L1, PRKN, BRF2, GEMIN5, UBR3,
ZNF805, LINC01128, PTPN14, NUDT19, SLC25A4, NEXN, TIMM23B, TMEM182, TGFBRAP1, ALPK2, ATP5F1B, DBT, ACTN2, CERS6, FAN1, SAMM50, UQCRHL, ATP5F1A, ETFDH, POPDC1, ZNF773, SMPX, PPTC7, TMOD1, RNLS,
PCDHGB3, ICMT, TSEN2, HECTD1, SHQ1, PET117, PLAA, ADPRHL1, NUDT6, PROB1, GTPBP8, SCO1, WDR12, NDUFS4, SRR, TFB2M, ZNF256, CAMK2D, COQ3, PARS2, POLR1F, SYNPO2L, ACOT2, DNAAF5, DET1,
PRKAA2, MYOM2, PDLIM5, ATP5F1C, NAA30, ATE1, MAP3K20, FILIP1, MIPEP, ABCB7, ASB11, TIMM44, MLYCD, TIGD5, ZFP3, CFL2, MTIF2, UBE3B, RILPL1, CYC1, CCDC127, KLHL31, YME1L1, MRPS10, DCUN1D2,
FBXO40, USP46-DT, MRPS7, UBE4A, HRC, TMEM170A, UNC45B, FITM2, ARIH2, RRS1, CLIP1, ZNF112, EIF2B3, STYXL2, LAPTM4B, RAP2C-AS1, STAM, TATDN1, PCDHGA7, COX11, TSFM, GUF1, DTWD2, MRPS18C, PCDHGB4,
SLC2A4, TNNC1, PSMC1, EIF2S1, POLR1G, MED20, UQCRC1, CCDC159, ZSCAN21, COQ10A, RPTOR, USP14, MRPL1, STARD3, TCAP, FYCO1, FTO, PFKM, PSMB5, ZNF304, ZNG1B, LARGE1, MIEF2, MALSU1, ASH1L
